Disease: congenital generalized lipodystrophy
Species: Homo sapiens
Database: Alliance of Genome Resources disease annotations
Description: A lipodystrophy that is characterized by extreme scarcity of subcutaneous fat, muscular hypertrophy, fatty liver, hypertriglyceremia and metabolic complications including insulin resistance.
Identifier: DOID:0050585
Synonyms: Berardinelli Seip congenital lipodystrophy; Berardinelli Seip syndrome; Berardinelli syndrome; Brunzell syndrome; Brunzell syndrome (with bone cysts); congenital generalized lipodystrophies
Parent terms: is a autosomal recessive disease; is a physical disorder; is a complete generalized lipodystrophy
Child terms with annotated genes: congenital generalized lipodystrophy type 1 (1); congenital generalized lipodystrophy type 2 (2); congenital generalized lipodystrophy type 3 (1); congenital generalized lipodystrophy type 4 (1)
Evidence codes: IAGP association of genotype and phenotype; IEA electronic annotation

Associated genes (2):
- BSCL2 (BSCL2 lipid droplet biogenesis associated, seipin): implicated via orthology, IEA based on Seipin (Dme)
- PCYT1A (phosphate cytidylyltransferase 1A, choline): implicated, IAGP

Further genes annotated to more specific terms (4):
AGPAT2, CAV1, CAVIN1, PPARG
